Organism: Homo sapiens
Source: ChEA3 tissue library, liver
Content: genes co-expressed with the factor in samples of this tissue

Co-expressed genes (300):
RAPH1, COBLL1, KLHDC10, TRIM66, TNRC6A, CYP4F3, SLC22A25, AR, PPARA, LPAL2, CYP4V2, SORBS2, ABCA8, ZNF385B, NUGGC, ABCA9, PAH, NAPEPLD, ENTPD5, USF3, A1CF, ABCA6, ACSM2A, ITPR2, RP11-359I18.1,
ACOX1, DHTKD1, WWP1, SLC38A4, PER3, MPDZ, DENND11, PBLD, MTMR4, ZMAT1, AASS, AKAP9, XYLB, XDH, FMO4, SLC17A4, CFAP57, SLC6A1, FAM47E, SEPSECS, TMT1A, ADH6, SIK2, UBAP1L, MIA3,
CYP3A5, ALDH5A1, EHHADH, DMGDH, CGNL1, FTOP1, SLC16A2, GOLGA2P5, CTD-2299I21.1, CYP4A11, FMO3, PAN2, EP400P1, TMEM192, PROX1, DBT, ACACB, KLKB1, PIK3R1, RBM33, UTS2B, SORL1, CECR2, MYO1B, BHMT2,
DCAF8, AQP9, GNE, TAPT1, NADK2, MTCYBP21, FBXW11P1, TRPV1, GOLGA6A, ACSM2B, LPA, RNASE13, ABAT, GYS2, SLC2A2, AZGP1P1, CYP2C8, UPB1, ZFP1, ADHFE1, GGCX, NCOA2, MTND4P20, CCDC125, MTMR10,
BDH1, MON2, PHLPP1, LIPG, ABCG5, IMPA1, F5, MARF1, SFXN2, ABCB11, CEP43, GTF2IRD2B, SLC6A16, MASP1, SLC25A13, MTARC2, TUT7, MTND5P1, SLC30A10, B4GALNT2, ZCCHC14, EPB41L5, SRD5A1, GRAMD1C, SLC25A27,
ENOSF1, PHACTR4, ABCA5, ABCG8, AVIL, PFKFB1, GOLGA8N, PSD3, MYORG, ACADSB, ASPA, MMUT, APOL6, SH3D19, AGBL2, SLC35D1, ALDH6A1, SS18L1, RPL5P30, GHR, PDE8A, CELF1, CYP2C9, LONP2, ADGRA3,
LRRC3, KLF12, TMEM198B, ZFP14, IDO2, ST3GAL1, F11, ST6GAL1, GSDMB, IYD, ABCA10, ABCC9, HSD17B4, LRP6, TUBE1, ECHDC2, ZNF780B, FGD4, KANSL1L, CYP4A22, UBN2, FYB2, KANK1, MOGAT2, BAAT,
ADH1B, PIK3C2G, DCDC1, STAG3L5P, SALL1, SIRT5, HAO1, PRRG4, ALDH8A1, ADH1C, AZGP1P2, F9, GTF2IP20, CLMN, ACOX2, C6, MTSS1, ATP2B2, NPIPB4, OGDHL, GATM, STAT2, GPLD1, TENM1, PNISR,
DOP1A, SLCO1A2, TMEM150C, DMD, ABCC6, PNPLA7, KNG1, RP11-125O5.2, CHN2, SORBS1, APBA1, AC005336.4, ACBD5, DNAH6, CMYA5, RORC, ABI2, TDRD6, GPAM, CFH, ZNF33A, SLC47A1, AFM, SMIM14, FAM8A1,
CYP3A43, MAT1A, GBP7, SOX5, SPDYE10, PARP14, KMO, TNFSF10, CPS1, KCTD3, VXN, IQGAP2, CLCN5, GTF2IRD2, SEC14L2, ANKHD1, ARHGEF26, GLYAT, XAF1, KIAA1671, ALDH3A2, PDE3B, NNT, GDF7, RP5-966M1.6,
MAGOH2P, SEC24B, NR1I2, AGO4, AUTS2, DPYS, ZNF493, NR2C1, RANBP3L, MTHFD1, RP4-682C21.2, NHLRC2, PIPOX, PUM2, AKR1D1, NDRG2, FNIP2, ZNF224, BHMT, DDI2, INSR, ARNT, MAGI3, PON1, HOMER2,
CDH23, ATXN7L1, SARDH, LARP4, RPP14, CTC-281F24.3, KCND3, HLF, SETD7, TRANK1, UBR3, ABHD18, SLC23A2, RBL2, CYP8B1, ZNF700, CARF, GC, C3P1, PUS10, MYO18A, DTX3L, UROC1, ATOSA, DCUN1D4

Transcription factor: ZKSCAN1 (zinc finger with KRAB and SCAN domains 1)
